Compound: GSK-1059615
Species: Homo sapiens
Database: Probes & Drugs

Targets (31):
- AAK1 (AP2 associated kinase 1): biochemical pActivity 7.46
- BMP2K (BMP2 inducible kinase): biochemical pActivity 6.4
- CLK1 (CDC like kinase 1): biochemical pActivity 7.6
- CLK2 (CDC like kinase 2): biochemical pActivity 9.4
- CSNK1D (casein kinase 1 delta): biochemical pActivity 4.67
- CSNK1G1 (casein kinase 1 gamma 1): biochemical pActivity 4.76
- CSNK1G2 (casein kinase 1 gamma 2): biochemical pActivity 6.01
- CSNK1G3 (casein kinase 1 gamma 3): biochemical pActivity 5.54
- CSNK2A2 (casein kinase 2 alpha 2): biochemical pActivity 7.77
- DYRK1A (dual specificity tyrosine phosphorylation regulated kinase 1A): biochemical pActivity 6.5
- GAK (cyclin G associated kinase): biochemical pActivity 5.13
- IRAK3 (interleukin 1 receptor associated kinase 3): biochemical pActivity 5.06
- MAP2K1 (mitogen-activated protein kinase kinase 1): biochemical pActivity 4.73
- MAP2K2 (mitogen-activated protein kinase kinase 2): biochemical pActivity 5.28
- MTOR (mechanistic target of rapamycin kinase): inhibitor; biochemical pActivity 7.92
- PIK3C3 (phosphatidylinositol 3-kinase catalytic subunit type 3): inhibitor
- PIK3CA (phosphatidylinositol-4,5-bisphosphate 3-kinase catalytic subunit alpha): inhibitor; biochemical pActivity 8.7
- PIK3CB (phosphatidylinositol-4,5-bisphosphate 3-kinase catalytic subunit beta): biochemical pActivity 9.22
- PIK3CD (phosphatidylinositol-4,5-bisphosphate 3-kinase catalytic subunit delta): biochemical pActivity 8.7
- PIK3CG (phosphatidylinositol-4,5-bisphosphate 3-kinase catalytic subunit gamma): inhibitor; biochemical pActivity 8.3
- PIK3R1 (phosphoinositide-3-kinase regulatory subunit 1): inhibitor; drug target
- PIK3R2 (phosphoinositide-3-kinase regulatory subunit 2): inhibitor; drug target
- PIK3R3 (phosphoinositide-3-kinase regulatory subunit 3): inhibitor; drug target
- PIK3R5 (phosphoinositide-3-kinase regulatory subunit 5): inhibitor; drug target
- PIM1 (Pim-1 proto-oncogene, serine/threonine kinase): biochemical pActivity 6.69
- PIP4K2C (phosphatidylinositol-5-phosphate 4-kinase type 2 gamma): biochemical pActivity 6.48
- RPS6KA4 (ribosomal protein S6 kinase A4): biochemical pActivity 6.3
- SLK (STE20 like kinase): biochemical pActivity 5.37
- STK10 (serine/threonine kinase 10): biochemical pActivity 6.5
- TAOK1 (TAO kinase 1): biochemical pActivity 8.7
- TP53RK (TP53 regulating kinase): biochemical pActivity 7.24
